Organism: Homo sapiens
Source: Enrichr library lncHUB lncRNA Co-Expression
Set type: genes whose expression correlates most with the named gene across public RNA-seq samples
Resource: https://amp.pharm.mssm.edu/lnchub/

Genes (100):
- ALKBH7 (alkB homolog 7, RNA demethylase)
- ATG10 (autophagy related 10)
- ATP5F1D (ATP synthase F1 subunit delta)
- ATP5MC2 (ATP synthase membrane subunit c locus 2)
- ATP5MJ (ATP synthase membrane subunit j)
- ATP5MK (ATP synthase membrane subunit k)
- BCL7C (BAF chromatin remodeling complex subunit BCL7C)
- C11orf98 (chromosome 11 open reading frame 98)
- CCDC142 (coiled-coil domain containing 142)
- CCDC73 (coiled-coil domain containing 73)
- DNAJC4 (DnaJ heat shock protein family (Hsp40) member C4)
- DNLZ (DNL-type zinc finger)
- DPM3 (dolichyl-phosphate mannosyltransferase subunit 3, regulatory)
- EXOSC1 (exosome component 1)
- FAM174C (family with sequence similarity 174 member C)
- FAU (FAU ubiquitin like and ribosomal protein S30 fusion)
- GADD45GIP1 (GADD45G interacting protein 1)
- HIGD2A (HIG1 hypoxia inducible domain family member 2A)
- HSCB (HscB mitochondrial iron-sulfur cluster cochaperone)
- KRTCAP2 (keratinocyte associated protein 2)
- LBHD1 (LBH domain containing 1)
- LENG1 (leukocyte receptor cluster member 1)
- LRRC75A (leucine rich repeat containing 75A)
- LSMEM2 (leucine rich single-pass membrane protein 2)
- LYRM4 (LYR motif containing 4)
- MCMDC2 (minichromosome maintenance domain containing 2)
- METTL26 (methyltransferase like 26)
- MRPL23 (mitochondrial ribosomal protein L23)
- MRPL53 (mitochondrial ribosomal protein L53)
- MRPL55 (mitochondrial ribosomal protein L55)
- MRPS21 (mitochondrial ribosomal protein S21)
- NAA38 (N-alpha-acetyltransferase 38, NatC auxiliary subunit)
- NBEAL1 (neurobeachin like 1)
- NDUFA3 (NADH:ubiquinone oxidoreductase subunit A3)
- NDUFAF8 (NADH:ubiquinone oxidoreductase complex assembly factor 8)
- NENF (neudesin neurotrophic factor)
- NHP2 (NHP2 ribonucleoprotein)
- NR2C2AP (nuclear receptor 2C2 associated protein)
- P2RY11 (purinergic receptor P2Y11)
- PAM16 (presequence translocase associated motor 16)
- PAXX (PAXX non-homologous end joining factor)
- PET100 (PET100 cytochrome c oxidase chaperone)
- PGLS (6-phosphogluconolactonase)
- PPP1R35 (protein phosphatase 1 regulatory subunit 35)
- PTRHD1 (peptidyl-tRNA hydrolase domain containing 1)
- QTGAL (queuosine-tRNA galactosyltransferase)
- RFXANK (regulatory factor X associated ankyrin containing protein)
- RPL12 (ribosomal protein L12)
- RPL13 (ribosomal protein L13)
- RPL14 (ribosomal protein L14)
- RPL17 (ribosomal protein L17)
- RPL18 (ribosomal protein L18)
- RPL18A (ribosomal protein L18a)
- RPL21 (ribosomal protein L21)
- RPL23A (ribosomal protein L23a)
- RPL24 (ribosomal protein L24)
- RPL27A (ribosomal protein L27a)
- RPL28 (ribosomal protein L28)
- RPL29 (ribosomal protein L29)
- RPL31 (ribosomal protein L31)
- RPL32 (ribosomal protein L32)
- RPL34 (ribosomal protein L34)
- RPL35 (ribosomal protein L35)
- RPL36 (ribosomal protein L36)
- RPL36A (ribosomal protein L36a)
- RPL37 (ribosomal protein L37)
- RPL37A (ribosomal protein L37a)
- RPL38 (ribosomal protein L38)
- RPL39 (ribosomal protein L39)
- RPL9 (ribosomal protein L9)
- RPLP1 (ribosomal protein lateral stalk subunit P1)
- RPLP2 (ribosomal protein lateral stalk subunit P2)
- RPP21 (ribonuclease P subunit p21)
- RPS11 (ribosomal protein S11)
- RPS13 (ribosomal protein S13)
- RPS15 (ribosomal protein S15)
- RPS19 (ribosomal protein S19)
- RPS27 (ribosomal protein S27)
- RPS27A (ribosomal protein S27a)
- RPS28 (ribosomal protein S28)
- RPS7 (ribosomal protein S7)
- RPS8 (ribosomal protein S8)
- RPS9 (ribosomal protein S9)
- RPSA (ribosomal protein SA)
- SMIM26 (small integral membrane protein 26)
- SNRPA (small nuclear ribonucleoprotein polypeptide A)
- SURF2 (surfeit 2)
- TIMM9 (translocase of inner mitochondrial membrane 9)
- TMEM258 (transmembrane protein 258)
- TOMM20L (translocase of outer mitochondrial membrane 20 like)
- TRIM39-RPP21 (TRIM39-RPP21 readthrough)
- TRIR (telomerase RNA component interacting RNase)
- UQCC3 (ubiquinol-cytochrome c reductase complex assembly factor 3)
- USE1 (unconventional SNARE in the ER 1)
- YBEY (ybeY metalloendoribonuclease)
- ZNF581 (zinc finger protein 581)
- ZNF593 (zinc finger protein 593)
- ZNF692 (zinc finger protein 692)
- ZNF90 (zinc finger protein 90)
- ZNHIT2 (zinc finger HIT-type containing 2)

Gene list: GAS5-AS1
